Gene list: growth factor receptor binding (GO:0070851)
Species: Caenorhabditis elegans
Database: WormEnrichr library GO Molecular Function GeneRIF
Set type: genes linked to the term through PubMed papers that mention both

Genes (39):
- mig-10 (Abnormal cell migration protein 10)
- aip-1 (AN1-type domain-containing protein)
- ubr-5 (E3 ubiquitin-protein ligase UBR5)
- mut-16 (MUTator)
- rab-3 (Ras-related protein Rab-3)
- sorf-2 (Suppressor of organelle fusion 2)
- cebp-1 (CCAAT/enhancer-binding protein homolog 1)
- lin-12 (lin-12/Notch intracellular domain)
- hlh-2 (Helix-loop-helix protein hlh-2)
- fat-1 (Omega-3 fatty acid desaturase fat-1)
- eri-1 (3'-5' exonuclease eri-1)
- dop-3 (Dopamine receptor 3)
- eif-2beta (Eukaryotic translation initiation factor 2 subunit 2)
- aex-3 (MAP kinase-activating death domain protein)
- lin-3 (EGF-like domain-containing protein;Protein lin-3)
- unc-40 (Netrin receptor unc-40)
- daf-2 (Insulin-like receptor subunit beta;Protein kinase domain-containing protein;receptor protein-tyrosine kinase)
- lin-39 (Homeobox protein lin-39)
- ina-1 (Integrin alpha ina-1)
- erm-1 (Moesin/ezrin/radixin homolog 1)
- glp-1 (glp-1/Notch intracellular domain)
- unc-6 (Netrin unc-6)
- mdl-1 (Mad-like protein 1)
- fos-1 (Transcription factor fos-1)
- svh-1 (Serine protease svh-1)
- srh-234 (Serpentine Receptor, class H)
- ets-4 (Transcription factor ets-4)
- asd-1 (RRM domain-containing protein)
- sup-12 (RRM domain-containing protein)
- let-23 (Receptor tyrosine-protein kinase let-23;receptor protein-tyrosine kinase)
- eif-2A (Eukaryotic translation initiation factor 2A)
- csr-1 (Piwi domain-containing protein)
- svh-2 (Tyrosine-protein kinase receptor svh-2)
- daf-16 (Forkhead box protein O)
- dre-1 (F-box domain-containing protein;F-box protein dre-1)
- unc-5 (Netrin receptor unc-5)
- sorf-1 (Suppressor of organelle fusion 1)
- hel-1 (Spliceosome RNA helicase DDX39B homolog)
- blmp-1 (B lymphocyte-induced maturation protein 1 homolog)
